Organism: Homo sapiens
Source: Harmonizome dataset PFOCR Pathway Figure Associations 2023
Set type: pathway

Genes (13):
ATF2, IRF3, IRF7, MAL, MYD88, TIRAP, TLR2, TLR3, TLR4, TLR5, TLR7, TLR9, TRAF6

Set: PMC1375233__F2
Association between human TLRs and adaptors determine each TLR-specific signaling pathway (Pathway Figure Optical Character Recognition, )
Study: PMC1375233
Link: https://pfocr.wikipathways.org/figures/PMC1375233__F2.html
